SNARE complex
Mus musculus, Gene Ontology annotations

A protein complex involved in membrane fusion; a stable ternary complex consisting of a four-helix bundle, usually formed from one R-SNARE and three Q-SNAREs with an ionic layer sandwiched between hydrophobic layers. One well-characterized example is the neuronal SNARE complex formed of synaptobrevin 2, syntaxin 1a, and SNAP-25.

Identifier: GO:0031201
Parent terms: is a membrane protein complex; part of cytoplasm
Child terms with annotated genes: synaptobrevin 2-SNAP-25-syntaxin-1a-complexin I complex (4); synaptobrevin 2-SNAP-25-syntaxin-1a-complexin II complex (4); synaptobrevin 2-SNAP-25-syntaxin-1a complex (5)
Aspect: cellular component
Evidence codes: IBA biological aspect of ancestor; IDA direct assay; IEA electronic annotation; ISO sequence orthology; ISS sequence or structural similarity

Genes annotated directly (25):
- Stx16 (syntaxin 16): part of, ISO; IBA; IEA
- Stx4a (syntaxin 4A (placental)): part of, IDA PMID:18535671; ISS; IBA; ISO; 1 more
- Gosr2 (golgi SNAP receptor complex member 2): part of, ISS; IBA; ISO
- Vamp8 (vesicle-associated membrane protein 8): part of, IDA PMID:18535671; ISS; IBA; ISO; 2 more
- Stx6 (syntaxin 6): part of, ISO; IBA
- Snap25 (synaptosomal-associated protein 25): part of, ISS; ISO; IEA
- Bnip1 (BCL2/adenovirus E1B interacting protein 1): part of, ISS; IBA; ISO; IEA
- Vamp7 (vesicle-associated membrane protein 7): part of, IBA; ISO; ISS PMID:15133481; ISO PMID:24550300
- Snap23 (synaptosomal-associated protein 23): part of, IDA PMID:18535671; IDA PMID:38198890; IBA; ISO; 1 more
- Vti1a (vesicle transport through interaction with t-SNAREs 1A): part of, ISS; ISS (part of neuron projection terminus); IBA; ISO
- Vamp2 (vesicle-associated membrane protein 2): part of, IDA PMID:18535671; ISS; IBA; ISO
- Septin5 (septin 5): part of, ISO
- Syt1 (synaptotagmin I): part of, ISO; IEA
- Stx11 (syntaxin 11): part of, IDA PMID:30811271; IDA PMID:38198890; IBA; IEA; 1 more
- Stx17 (syntaxin 17): part of, ISS; IBA; IEA; ISO
- Doc2b (double C2, beta): colocalizes with, ISS | part of, ISO
- Stx1a (syntaxin 1A (brain)): part of, ISS; IBA; ISO; IEA
- Snx4 (sorting nexin 4): part of, IBA; IEA; ISO
- Syn2 (synapsin II): part of, IDA PMID:18535671
- Stx12 (syntaxin 12): part of, ISS; IBA; IEA; ISO
- Stx3 (syntaxin 3): part of, IDA PMID:18535671; IDA PMID:18683220; IBA; ISO; 1 more
- Vamp4 (vesicle-associated membrane protein 4): part of, IDA PMID:19620288; IDA PMID:38198890; IBA
- Bloc1s6 (biogenesis of lysosomal organelles complex-1, subunit 6, pallidin): colocalizes with, ISS
- Snap29 (synaptosomal-associated protein 29): part of, ISS; IBA; IEA; ISO
- Cplx1 (complexin 1): part of, IDA PMID:15126625; IBA

Genes annotated directly: part of, IBA; ISO; IEA (4):
- Cplx2 (complexin 2)
- Sec22b (SEC22 homolog B, vesicle trafficking protein)
- Use1 (unconventional SNARE in the ER 1 homolog (S. cerevisiae))
- Ykt6 (YKT6 v-SNARE homolog (S. cerevisiae))

Genes annotated directly: part of, IBA (10):
Bet1l, Cplx3, Cplx4, Gosr1, Stx18, Stx19, Stx1b, Stx2, Vamp1, Vamp9

Genes annotated directly: part of, IBA; ISO (7):
- Bet1 (Bet1 golgi vesicular membrane trafficking protein)
- Snap47 (synaptosomal-associated protein, 47)
- Stx5a (syntaxin 5A)
- Stx7 (syntaxin 7)
- Stx8 (syntaxin 8)
- Vamp3 (vesicle-associated membrane protein 3)
- Vti1b (vesicle transport through interaction with t-SNAREs 1B)

Further genes annotated to more specific terms (2):
Napa, Napb
